GO term: vascular associated smooth muscle cell apoptotic process
Species: Rattus norvegicus
Database: Gene Ontology annotations
Description: Any apoptotic process in a vascular associated smooth muscle cell.
Identifier: GO:1905288
Synonyms: vascular smooth muscle cell apoptotic process; VSMC apoptotic process
Parent terms: is a smooth muscle cell apoptotic process
Aspect: biological process
Evidence codes: IMP mutant phenotype

Genes annotated directly (1):
- Prnp (prion protein): involved in, IMP PMID:37819170
